Gene set: Breast MCF-7 BTO:0000093 MCF7 R3
Species: Homo sapiens
Database: Enrichr library ProteomicsDB 2020
Set type: proteins with high abundance in a cell line or tissue by mass spectrometry
Resource: https://www.proteomicsdb.org/

Genes (369):
ABAT, ABCC5, ABCF2, ABCG2, ABHD11, ACTR3B, ADAT1, ADCK1, ADCK5, ADSS1, AHDC1, AHSA1, AKTIP, ALYREF, AMMECR1, ANKRD16, AP1S1, AP4M1, APPBP2, AREG, ARFIP2, ASNS, ASS1, ATAD2, ATP6AP1,
ATP6AP2, ATP6V0A1, ATP9A, B4GALT7, BANF1, BARD1, BCAS2, BCL9L, BCOR, BRIP1, BRMS1L, BRWD1, C6orf120, CA12, CASZ1, CBFA2T2, CCPG1, CDC42BPG, CELSR2, CERCAM, CERS2, CHD6, CIRBP, CLDN7, CLIC3,
COG7, COMT, COPE, CRIP2, CRTC2, CSDE1, CSNK1A1, CSNK1G1, CUL7, CYB561, CYC1, DCAF7, DCXR, DDR1, DERL1, DHTKD1, DHX32, DHX40, DMXL2, DNLZ, DOCK6, DOLK, DTWD1, DYNC2I2, EBAG9,
EDEM3, EEF1A2, EEF2, EIF2S1, ELOC, EMC3, EPB41L5, EPC1, EPPK1, ERG28, ESRRA, EVI5, FAAP100, FAIM, FAM120C, FAM177A1, FAM32A, FANCA, FANCG, FASTKD3, FBP2, FBXL6, FBXO11, FBXO21, FCER1G,
FEN1, FITM2, FOXA1, FZD6, G6PD, GALNT6, GAN, GDPD3, GET3, GLG1, GLRX2, GNPNAT1, GPBP1, GPRC5A, GRHL2, GSTZ1, H1-5, H2AC21, HACD3, HDAC2, HEATR6, HIGD2A, HINT3, HMOX2, HPRT1,
HSCB, HSP90AB4P, HSPB1, HSPB8, IER3IP1, IFRD1, IFT172, INO80B, INPP4B, IPO4, IRS1, ISOC1, ITGB8, KARS1, KCTD15, KDM6A, KRT18, KRT8, KRT80, KRTCAP2, LARP6, LATS1, LETMD1, LMAN2, LMBRD1,
LMTK2, LPIN2, LPIN3, LSG1, LYST, MACROH2A2, MAL2, MAN1A2, MANSC1, MAP3K6, MARVELD2, MAZ, MBD4, MDP1, MED16, MEST, MGAT4B, MICALL2, MPV17L2, MREG, MRPL33, MRPL51, MT-CYB, MT-ND6, MTHFD1,
MTX3, MUL1, MYG1, MYO5C, NAB2, NDEL1, NHERF2, NINJ1, NIPA1, NMD3, NME2P1, NPEPL1, NR2C2AP, NRAS, NT5C2, NTAN1, OCLN, OCRL, OSTC, P4HTM, PAPSS2, PARD6B, PARP16, PAXIP1, PCGF6,
PCYOX1L, PDYN, PEX13, PHF21A, PIAS4, PIGQ, PIGX, PKMYT1, PKP3, PLCG1, PLXNA2, POLE2, POLI, PPM1L, PPP1CB, PPP2R5C, PRC1, PRMT6, PRPF19, PSMB4, PSMC1, PSMC3, PSMC6, PSMD11, PSMD6,
PTPA, PTRH1, PYGL, PYGO2, R3HDM4, RABIF, RAD51C, RAP2C, RBKS, RCE1, REST, RGL2, RHPN2, RMND1, RNF114, RNF139, RPL10A, RPL23A, RPL26L1, RPL27A, RPL4, RPL6, RPL9P8, RPP21, RPP40,
RPS13, RPS2, RPS20, RPS25, RPS27, RPS29, RPS3A, RPS5, RPS6, RPS6KB1, RPS8, RPS9, RTTN, RUNDC1, RXRA, SAR1B, SDSL, SEC11A, SEC61G, SEMA3C, SENP6, SETX, SIK2, SIN3B, SLC12A9,
SLC25A1, SLC25A15, SLC25A24, SLC25A29, SLC25A32, SLC38A2, SLC39A8, SLC3A2, SLC52A2, SLC5A6, SLC61A1, SLC7A2, SMG5, SMG8, SNX14, SNX24, SPICE1, SPIRE1, SQLE, SREBF2, SRPK2, SRPRB, SSBP1, STAP2, STARD13,
STK11IP, STUB1, STX16, SYNJ2BP, SYPL1, TAF6, TATDN1, TBP, TBX3, TEX2, TFAP2C, TM9SF1, TMED9, TMEM123, TMEM164, TMEM168, TMEM184C, TMEM205, TNRC18, TNRC6C, TOMM6, TOP1, TPBG, TPCN1, TPD52L1,
TRAF7, TRERF1, TRIM14, TRIM3, TRIM33, TRIM59, TRPS1, TSEN34, TSEN54, TSPAN13, TSPYL1, TSR3, TTC21B, TTL, TTPAL, TUBAL3, TUBB4B, TYW5, UBE2C, UBE2Z, UMPS, USP32, VANGL1, VAPB, VPS37C,
VPS45, WDR73, WWOX, XRCC3, XXYLT1, YIPF3, ZBTB2, ZBTB7B, ZER1, ZFP36L2, ZFPL1, ZFTRAF1, ZFYVE21, ZHX1, ZHX2, ZHX3, ZNF217, ZNF277, ZNF579
